positive regulation of triglyceride catabolic process
Rattus norvegicus, Gene Ontology annotations

Any process that increases the frequency, rate, or extent of the chemical reactions and pathways resulting in the breakdown of triglyceride.

Identifier: GO:0010898
Synonyms: positive regulation of triacylglycerol catabolic process
Parent terms: is a regulation of triglyceride catabolic process; is a positive regulation of lipid catabolic process; is a positive regulation of triglyceride metabolic process
Regulates: positively regulates triglyceride catabolic process
Aspect: biological process
Evidence codes: IBA biological aspect of ancestor; IDA direct assay; IEA electronic annotation; IMP mutant phenotype; ISO sequence orthology; ISS sequence or structural similarity

Genes annotated directly (7):
- Daglb (diacylglycerol lipase, beta): involved in, ISO; ISS PMID:31991095
- Pnpla2 (patatin like domain 2, triacylglycerol lipase): involved in, IEA
- Fgf21 (fibroblast growth factor 21): involved in, IMP PMID:23262585
- Abhd5 (abhydrolase domain containing 5, lysophosphatidic acid acyltransferase): involved in, ISS; IBA; IEA; ISO
- Apoa4 (apolipoprotein A4): involved in, IEA; ISO
- Apoh (apolipoprotein H): involved in, IDA PMID:7078428
- Ldlr (low density lipoprotein receptor): involved in, IMP PMID:28469073

Genes annotated directly: involved in, ISO (4):
- Apoa5 (apolipoprotein A5)
- Apoc2 (apolipoprotein C2)
- Prkaca (protein kinase cAMP-activated catalytic subunit alpha)
- Sirt1 (sirtuin 1)
